15574765-Table1
Homo sapiens, Harmonizome dataset GeneSigDB Published Gene Signatures

Study: PMID:15574765
Link: http://genesigdb.org/genesigdb/signaturedetail.jsp?signatureId=15574765-Table1
Set type: PubMedID
Association: gene-PubMedID associations by PubMedID of publication reporting gene signature
Measurement: association by data aggregation

Genes (32):
ACTN3, ANXA5, ARPC3, ARPC5, CAPG, CAPZA1, CAPZA2, CCT3, CCT4, CDC42, CHD4, CRIPT, CTNNB1, DOK1, EGFR, EIF4H, FGFR1, IGF2BP1, ITGB1, KIF5B, KTN1, MPRIP, MSN, PALLD, PIP4K2A,
PRKCZ, RAB25, ROCK1, TEX9, TPM1, VCL, ZYX
